Organism: Homo sapiens
Source: ChEA3 tissue library, ovary
Content: genes co-expressed with the factor in samples of this tissue

Co-expressed genes (300):
RP11-443F16.1, CSPG4P3Y, DEFA4, RANBP3, CSPG4P4Y, HTRA3, IRF5, FAM185A, FHIP2B, MARK4, PNCK, TSPOAP1, SHROOM1, WNT2B, EMILIN1, HIC1, CTB-1I21.2, CYP21A2, STAG3L2, SYNE3, IL10RA, MTHFR, ARK2C, FCGR2C, CTD-3116E22.6,
SH3GL1P3, SLC36A2, RBM10, RP11-665C16.9, TRH, CCDC62, SLC35E1, C2CD3, PPP1R13L, GPR55, RUFY4, HLA-H, AQP1, CARMIL3, AC002127.2, CDK9, DUX4L31, ACP5, KRTAP10-9, HRCT1, ACTG1P24, GOLGA6L2, PYCARD, KCNC3, ST6GALNAC6,
SLC35G6, MYOM1, KRT33A, OR51A9P, KRT126P, RP11-45M22.4, SF1, GNB3, RPS17P14, SNRPCP11, RAMP2, RP5-967N21.2, RIMS3, CD52, GABRE, NRADDP, ANKRD11, SOD1P1, HLA-DRB8, POU3F4, THEMIS3P, RP11-501H19.2, FNDC1, SYTL4, NAV1,
RP11-101E5.2, RPL36AP53, MST1, TNFRSF1B, DUSP26, GCM2, RP11-554D14.1, RP11-307N16.6, FAM180B, AC103563.2, BCR, RBM22P5, CADM3, SNCAIP, CPSF4, ZNF90P3, PDGFRB, STX1B, UCKL1, TUB, TRPM2, PKD1P5, ADCY4, SCUBE2, LRRC32,
CD44, HMCN2, NANOGNB, ABCG1, MN1, GIMAP1, TBC1D3E, HHIPL1, CDK5, KRT18P2, TLDC2, VDR, NKPD1, ZBED8, MXRA5, SMPD3, AC008074.5, MRPL53, TRIM80P, CDH23, SSX2B, RCN3, TEX12, LGMNP1, CD93,
NLRC5, FGD5, CTB-118P15.3, PAOX, ADRB3, KDM2A, ARHGAP33, TMEM127, SEMA6C, GRAP2, ACAP1, VAV1, LRRC25, ISM1, DLL4, LTBP2, FBXO46, KLHL26, AP000349.1, AP000349.2, HNRNPA3P7, RP4-614O4.11, CYP46A1, LASP1NB, COLEC12,
CH17-12M21.1, INTS5, C3orf80, SNED1, MPEG1, CORO1A, TMEM273, RP11-667M19.5, DHFR2, KRT84, NUAK1, CPXM2, KRT8P44, OR7E55P, PHLDB1, NR2E1, CHRNB1, RSPO3, FLCN, ZSCAN23, PLVAP, SHANK3, BMP8A, SEPTIN3, SLC22A13,
STAB1, HSPA1B, CCDC157, EIF3K, ANKRD13D, SPNS1, H2AZP1, RP11-231C18.3, CLEC18C, OLFML2A, HSPB1, MICAL1, LPGAT1, PRR29, PPP2R3B, TYMP, ADAMTS17, XYLT1, ADCY7, RP13-254B10.1, SPTBN4, ACKR1, SLC15A3, AMZ1, EEF1A1P39,
MUC5AC, LLNLR-304A6.2, GSTT2B, NCKAP1L, CEP164, C16orf54, RP11-548K12.6, DSP, DGKA, PYDC1, PLA2G7, PIGL, GPR18, RP11-603B24.2, SIGLEC1, SCAMP4, OLR1, EEF1DP2, LEMD2, BMF, SH2D3C, VSTM2A, IGHD, MSTO1, RARA,
RP11-823P9.3, CTD-2319I12.10, NVL, CTSD, TNK2, HGH1, ZNF592, TECPR1, RP11-384B12.3, PDCD1, RNF11P2, PLD4, OR7E100P, LSP1, PSMB3P2, FGF16, SETD1B, PGAP6, RP4-796I17.5, PLXDC1, TIMM29, MFAP3, DMPK, RPL5P33, FES,
GPN2, MEF2D, SHCBP1L, C1QTNF5, DENND3, MOCS3, ITGA11, RABEP2, EIF1AY, COL8A2, FAM32BP, DNHD1, RP11-872D17.8, PDLIM3, APLNR, CTC-441N14.4, CCDC106, ZC3H12D, GDI1, CTB-10G5.1, NCAPD3, SNX18, BEND3P3, SOWAHD, DPT,
SH3D19, KB-1125A3.10, FBLN2, FAM120A2P, SMARCB1, SART1, PARP3, WWP2, PRMT2IP, ZNF366, PSTPIP1, ANKH, PDLIM2, CARMIL2, RP11-155N3.4, RP11-644F5.10, SPRED3, RBM14-RBM4, INPP4A, MROH1, SYS1-DBNDD2, CTD-2574D22.6, NFKBIB, CNBD2, CEP112

Transcription factor: TFEB (transcription factor EB)
